immunodeficiency 88
Rattus norvegicus, Rat Genome Database disease ontology annotations

A primary immunodeficiency disease that is characterized by the development of disseminated mycobacterial disease following vaccination with BCG and that has material basis in homozygous mutation in the TBX21 gene on chromosome 17q21.

Identifier: DOID:0061058
Synonyms: IMD88; immunodeficiency 88, mycobacteriosis, autosomal recessive
Parent terms: is a autosomal recessive disease; is a primary immunodeficiency disease; is a Mycobacterium Infections
Evidence codes: ISO sequence orthology

Genes annotated directly (1):
- Tbx21 (T-box transcription factor 21): susceptibility, ISO from OMIM
